Organism: Homo sapiens
Source: miEAA, miRWalk GO mature

microRNAs (2):
hsa-miR-335-5p, hsa-miR-26b-5p

microRNA set: GO0042423 catecholamine biosynthetic process
